Organism: Homo sapiens
Source: Enrichr library PheWeb 2019
Set type: genes mapped to variants associated with a trait
Resource: http://pheweb.sph.umich.edu/

Genes (17):
- ADGRE1 (adhesion G protein-coupled receptor E1)
- ATOSB (atos homolog B)
- CYLC2 (cylicin 2)
- FERMT2 (FERM domain containing kindlin 2)
- FHIT (fragile histidine triad diadenosine triphosphatase)
- FSTL5 (follistatin like 5)
- GNA11 (G protein subunit alpha 11)
- KCNIP4 (potassium voltage-gated channel interacting protein 4)
- KLHL4 (kelch like family member 4)
- MELTF (melanotransferrin)
- MTRNR2L13 (MT-RNR2 like 13 (pseudogene))
- NAV2 (neuron navigator 2)
- PIGO (phosphatidylinositol glycan anchor biosynthesis class O)
- PTPRD (protein tyrosine phosphatase receptor type D)
- TCF4 (transcription factor 4)
- WWOX (WW domain containing oxidoreductase)
- ZNF608 (zinc finger protein 608)

Gene list: Acute and chronic tonsillitis
